Organism: Homo sapiens
Source: MSigDB 2026.2.Hs, GO cellular component

Members (33):
- DYNLT2B (dynein light chain Tctex-type 2B)
- DYNC1H1 (dynein cytoplasmic 1 heavy chain 1)
- DYNC1LI1 (dynein cytoplasmic 1 light intermediate chain 1)
- ACTRT3 (actin related protein T3)
- DYNLL2 (dynein light chain LC8-type 2)
- TERF2 (telomeric repeat binding factor 2)
- DYNC2I2 (dynein 2 intermediate chain 2)
- REC8 (REC8 meiotic cohesin complex component)
- HSPA2 (heat shock protein family A (Hsp70) member 2)
- DYNLT3 (dynein light chain Tctex-type 3)
- DYNLL1 (dynein light chain LC8-type 1)
- TRIP13 (thyroid hormone receptor interactor 13)
- DYNC1I2 (dynein cytoplasmic 1 intermediate chain 2)
- MLH1 (mutL homolog 1)
- DYNC2I1 (dynein 2 intermediate chain 1)
- H2AX (H2A.X variant histone)
- MARCKS (myristoylated alanine rich protein kinase C substrate)
- GTF2B (general transcription factor IIB)
- DYNC2H1 (dynein cytoplasmic 2 heavy chain 1)
- STPG4 (sperm-tail PG-rich repeat containing 4)
- SYCP1 (synaptonemal complex protein 1)
- TNP1 (transition protein 1)
- H1-9P (H1.9 linker histone, pseudogene)
- WAPL (WAPL cohesin release factor)
- ACTL7A (actin like 7A)
- DYNC1I1 (dynein cytoplasmic 1 intermediate chain 1)
- DYNLT1 (dynein light chain Tctex-type 1)
- RPA1 (replication protein A1)
- DYNC1LI2 (dynein cytoplasmic 1 light intermediate chain 2)
- TCFL5 (transcription factor like 5)
- TOPBP1 (DNA topoisomerase II binding protein 1)
- DYNC2LI1 (dynein cytoplasmic 2 light intermediate chain 1)
- DYNLRB2 (dynein light chain roadblock-type 2)

Gene set: GOCC_GERM_CELL_NUCLEUS
germ cell nucleus
Exact source: GO:0043073
